TIGD4 (tigger transposable element derived 4)
Homo sapiens, ChEA3 tissue library, osteoblast

Content: genes co-expressed with the factor in samples of this tissue

Co-expressed genes (300):
CDNF, AC087499.5, PEX3, TNNC2, PAX6, C1orf185, C1orf54, MEIG1, XPA, C18ORF21, DNAI7, MORN2, KRTAP4-4, RBAK-RBAKDN, AF013593.1, PGBD3, CTD-2014B16.1, MTCP1, OLFM3, CELF3, LMX1A, RP11-345F18.1, CTB-25J19.1, CTD-2037K23.1, AC006326.3,
C7orf33, DNAJB5P1, RPSAP14, KRT71, AC009480.4, CRYBA1, CLK3P2, CDADC1, RP11-218F4.2, RP11-391J13.1, LGALS7, RP11-263C16.2, RP11-432M8.9, RP11-98P2.1, GUCA2B, MTCYBP29, AC138623.1, AF228730.5, BCRP6, CTB-49A3.1, DHFRP2, DUXAP3, FLT1P1, KRT18P43, MED13P1,
MTND1P17, OR4A21P, RHAG, RP11-104D21.2, RP11-12N13.2, RP11-191L9.5, RP11-368M16.8, RP11-399L7.3, RP11-424I3.1, RP11-463J7.3, RP11-488I4.2, RP11-507F16.1, RPL12P5, RPSAP65, TRAPPC2P7, TRBV7-7, AC009892.2, AC079907.1, HMGN2P22, LOC401913, RBMY1F, RP11-10F11.3, RP11-393B14.2, RP11-812E19.13, ELOCP12,
ELOCP6, VN1R65P, SOX14, RP11-630H24.3, GOLGA5P1, RP11-515C16.1, UGT2B28, CYP4F44P, RBMY1J, KRT18P50, OSBPL9P4, LUZP6, TRAJ42, KRT126P, RP5-1055C14.6, RP11-158I3.1, OR51A8P, HMX2, ZNF965P, MARK2P5, TRAJ16, MTCO3P20, RP11-496B10.1, RP4-789D17.4, RP5-1128N12.2,
RP11-107P7.6, AC009541.1, RP11-508N22.6, TMEM14A, TMPRSS11E, GU182352.1, FRG2IP, OR4C7P, RP11-3K16.1, RP11-639F1.2, BCL9P1, UBE2WP1, OR2W5, PDE6C, CTB-70D19.1, IGHV1-3, ADAM2, LHX3, RP11-229C3.4, OR4A5, RP11-427E4.1, OR7A15P, RAB28P1, MTCO2P31, AC073476.1,
RPA2P2, RP11-210H10__A.1, PRYP3, RP11-580P21.1, FAM30B, AC010150.1, RP11-247I13.6, RP11-549A6.1, RP11-38C17.1, CTD-2651C21.3, RNF19BPY, OR6C64P, RP1-101K10.4, CTD-2396E7.7, LL22NC03-88E1.17, RP11-134L4.2, RPS23P6, TRIM53AP, CKS1BP7, CFAP141, EEF1DP4, RP11-358D17.1, IGLV6-57, RP11-662I13.1, RP1-249H1.3,
RP11-404F10.5, RP11-108M9.5, MLIP, AC010412.1, AC022405.1, GPR149, GSG1L2, PRSS29P, OR5M13P, DCTN6, CETN1, RP11-521C20.1, U82671.8, RP11-321E2.8, RP11-321E2.9, PNLIPRP2, RP11-169D4.3, RP1-190J20.2, OR4C48P, LRRC26, HBQ1, TEX47, ZNF101P1, ACTR3BP2, OR2AK2,
DEFB105A, OR7E145P, OR7C2, RP11-759A9.2, TCEAL5, KB-1269D1.8, KRT222, DEFB4B, RP11-270C12.3, SIGLEC22P, MYT1, RPS3AP47, CCNG2P1, RPS27P25, INSM2, AC004022.8, CLEC2A, TMEM242, UGT1A10, BNIP3P27, RP1-223H12.5, CH17-124M20.1, POTEM, FAM24A, AC055733.1,
FEM1AP3, RPL12P16, RPL30P12, ETFRF1, MIF4GD, LCE1C, RP11-592N21.1, HMGN2P31, AMMECR1LP1, PKP4P1, C22orf31, RP11-633G11.1, MSMB, DEFB118, SERPINA2, RP3-344J20.3, IL23A, RPSAP67, C2orf78, ACTR6, IGLV2-5, PRR23A, RPL17P2, GKAP1, CSTA,
OR4F15, AC004129.7, COX11, CHCHD4P4, ZNF648, FDX1, RP11-603J24.7, PRAP1, KRTAP10-12, SNX18P23, TEX13D, REM2, RP11-62C3.10, OR1E3, RP11-693I21.1, RPL19P18, MTATP6P9, RP11-716D19.1, GSTA9P, TRIM43B, SEMG2, RPL32P29, IGLVIV-66-1, DRD5, LCE1E,
LINGO4, RP11-690D19.1, RLN2, SSX2, UGT2B27P, AC138517.5, CTD-3236F5.1, TUBB8P4, RP11-476I15.6, APOC3, HNRNPH1P2, OTOL1, RP11-583F24.3, NPM1P30, KRTAP10-2, OR1D3P, RPL7P1, SPAG1, SLCO1B1, AP001052.1, AP000580.1, CEACAMP9, TCN1, OR10Y1P, SATL1,
HBA1, SYCE1L, TUBB8P11, CPA3, RPL24P7, C1orf50, IL23R, LYZL2, LGALS4, RP11-420C9.1, RPS24P8, AC073135.3, KCNJ16, TARM1, KCNE2, IFTAP, ETF1P3, C2orf76, FAM184A, AC007969.5, PEX7, XRCC6P4, FOXO1B, GAPDHP51, CALHM6
